Organism: Mus musculus
Source: miEAA, GO Annotations indirect mature

microRNAs (3):
- mmu-miR-15a-5p
- mmu-miR-29a-3p
- mmu-miR-758-3p

microRNA set: negative regulation of glutamate receptor signaling pathway (GO:1900450)
